Ganglioside GT1b (d18:1/26:1(17Z))
Homo sapiens, Harmonizome dataset HMDB Metabolites of Enzymes

Link: http://www.hmdb.ca/metabolites/HMDB11991
Set type: metabolite
Association: protein-metabolite associations by manual literature curation
Measurement: association by literature curation

Genes (39):
B3GALT5, B3GNT5, CD1A, CD1B, CD1C, CD1D, CD1E, CPTP, GBA2, GBGT1, GLTP, GLTPD2, GM2A, GPAA1, LBP, NPC2, PIGA, PIGB, PIGC, PIGF, PIGG, PIGH, PIGK, PIGL, PIGM,
PIGN, PIGO, PIGP, PIGQ, PIGS, PIGT, PIGU, PIGV, PIGW, PIGX, PIGY, PIGZ, PLEKHA8, PLEKHA8P1
